Organism: Homo sapiens
Source: Harmonizome dataset GAD Gene-Disease Associations
Set type: disease
Association: gene-disease associations curated from genetic association studies
Measurement: genetic association by data aggregation from genome-wide association and other genetic association studies

Genes (8):
- SCN5A (sodium voltage-gated channel alpha subunit 5)
- KCNE5 (potassium voltage-gated channel subfamily E regulatory subunit 5)
- KCNE1 (potassium voltage-gated channel subfamily E regulatory subunit 1)
- ANK2 (ankyrin 2)
- KCNE2 (potassium voltage-gated channel subfamily E regulatory subunit 2)
- KCNQ1 (potassium voltage-gated channel subfamily Q member 1)
- KCNH2 (potassium voltage-gated channel subfamily H member 2)
- KCNQ1OT1 (KCNQ1 opposite strand/antisense transcript 1)

Gene set: ekg, abnormal
disease cluster belonging to disease group cardiovascular (Genetic Association Database)
